Organism: Mus musculus
Source: Gene Ontology annotations
Aspect: biological process
Evidence codes: IDA direct assay; IEA electronic annotation; IEP expression pattern; ISO sequence orthology

Genes annotated directly (8):
- Akr1c18 (aldo-keto reductase family 1, member C18): involved in, IEA
- Ar (androgen receptor): involved in, IDA PMID:18761815; IEA; ISO
- Elk1 (ETS transcription factor ELK1): involved in, IEA
- Mup1 (major urinary protein 1): involved in, IEP PMID:6643987; IEP PMID:6707444
- Mup11 (major urinary protein 11): involved in, IEP PMID:6831559
- Ncf1 (neutrophil cytosolic factor 1): involved in, IEA
- Rnf4 (ring finger protein 4): involved in, ISO
- Spp1 (secreted phosphoprotein 1): involved in, IEA; ISO

GO term: cellular response to testosterone stimulus
Any process that results in a change in state or activity of a cell (in terms of movement, secretion, enzyme production, gene expression, etc.) as a result of a testosterone stimulus.
Identifier: GO:0071394
Parent terms: is a response to testosterone; is a cellular response to lipid; is a cellular response to ketone
